Organism: Rattus norvegicus
Source: Gene Ontology annotations
Aspect: cellular component
Evidence codes: ISO sequence orthology; ISS sequence or structural similarity

Genes annotated directly (1):
- Sdcbp (syndecan binding protein): part of, ISO; ISS PMID:11498591

GO term: interleukin-5 receptor complex
A protein complex that binds interleukin-3; comprises an alpha and a beta subunit. The alpha chain is specific to the interleukin-5 receptor, whereas the beta chain is shared with the receptors for granulocyte-macrophage colony-stimulating factor and interleukin-3.
Identifier: GO:0005895
Synonyms: IL-5 receptor complex
Parent terms: is a plasma membrane signaling receptor complex
